Disease: alcoholic gastritis
Species: Danio rerio
Database: Alliance of Genome Resources disease annotations
Identifier: DOID:8680
Synonyms: alcoholic gastritis, with hemorrhage; alcoholic gastritis, without mention of hemorrhage
Parent terms: is a gastritis
Evidence codes: IEA electronic annotation

Associated genes (6):
- tnfa (tumor necrosis factor a (TNF superfamily, member 2)): marker via orthology, IEA based on Tnf (Rno)
- il6 (interleukin 6 (interferon, beta 2)): marker via orthology, IEA based on Il6 (Rno)
- nos2b (nitric oxide synthase 2b, inducible): marker via orthology, IEA based on Nos2 (Rno)
- gpx2 (glutathione peroxidase 2): marker via orthology, IEA based on Gpx2 (Rno)
- gsr (glutathione-disulfide reductase): marker via orthology, IEA based on Gsr (Rno)
- nos2a (nitric oxide synthase 2a, inducible): marker via orthology, IEA based on Nos2 (Rno)
